ARL13B-mediated ciliary trafficking of INPP5E
Rattus norvegicus, Reactome, Enrichment Map gene sets

Identifier: 10186463
Note: members projected from human orthologs

Genes (3):
- Arl13b (ARF like GTPase 13B)
- Inpp5e (inositol polyphosphate-5-phosphatase E)
- Pde6d (phosphodiesterase 6D)
